negative regulation of lipoprotein particle clearance (GO:0010985)
Homo sapiens, miEAA, GO Annotations mature

microRNAs (2):
hsa-miR-128-3p, hsa-miR-148a-3p
